Heart Diseases (part 2 of 2)
Homo sapiens, Harmonizome dataset CTD Gene-Disease Associations

Link: http://ctdbase.org/detail.go?type=disease&acc=MESH:D006331
Set type: disease
Association: gene-disease associations by manual literature curation
Measurement: association by literature curation

Genes, continued:
INHBB, MECP2, IL7R, NFIA, G3BP1, MYBBP1A, KCNK2, IRX3, CRYAA, TMEM140, SMURF2, ELK3, NDST1, THPO, FGFBP1, ADD1, PIM3, FCER1G, NOTCH2, GCHFR, LY96, MAP4K4, DBF4, CSNK1D, FBLN5,
SCARB2, CARS1, TBL1XR1, ZW10, GP2, ACKR1, TAFA5, BRF1, TPX2, GCGR, ABTB2, MRPS18B, GLRX3, GRK6, CYP2R1, CSF2RA, GRK2, CDCA7L, ME3, MFN1, LRIG1, KLHL21, CLEC2D, FARSB, RHO,
COX15, KCNJ5, TUBB4B, PDLIM3, EHD1, SCG5, NFE2L3, LACTB2, ABHD14B, CDV3, IFI30, PFKM, LPO, CSNK2A2, PBX1, TIMELESS, TM4SF1, CDA, ARHGDIB, TLR6, SLC25A1, IFNGR2, DUSP2, GRIA3, CXCL14,
SERPINA7, CD27, ATP10D, USP36, SLC22A23, ELANE, AMFR, SDAD1, PKN2, MARCHF7, RNPS1, PRMT3, SCN2B, TLE2, TIMM10, RASAL2, ATP5PB, GMPR, CELA2A, MCM6, AGXT, COL6A1, F2RL1, DKC1, ANKRD37,
FLCN, SLIT2, DNAJA2, SLC39A10, TTC3, IVD, TPM4, CCT3, TREX1, LIPG, LNPEP, CDC42EP3, PKIB, CSRNP1, NUP88, ITIH2, SYNGR1, MPZ, PARP14, SFTPD, MLEC, RTKN, ACE2, MT-CO3, DPP3,
MYO5B, PSMB5, LRP1, DDAH1, CMSS1, LMAN2, RER1, RPL7L1, NPVF, ITGAX, DCK, YWHAQ, H19, FZD2, CCT5, EPG5, CEBPZ, APLNR, PDCD10, ATXN10, MYL12A, MYBPH, IGF2BP2, GYS1, CHD1,
PNKP, RPL30, SLCO4C1, KCNMB4, AKAP8, ZDHHC14, BBS2, HLA-DRA, RPL26, TAP2, SLC25A33, GDPD3, MAP7, CTBP2, F11, HDAC6, MAP3K12, GALK1, KIF4A, ARHGEF2, GALNT1, NPL, H2BC5, NEU1, CACNA1H,
SLBP, PPP1R1A, CXXC5, COLEC12, KLF13, RAI14, PCCA, LAMA4, TSPAN7, TYR, SC5D, PHLDA3, RCAN1, KCNN2, WFDC2, RAD51C, HYOU1, LXN, KPNB1, RETSAT, PGRMC1, VASP, EHMT1, APEH, SLC25A30,
FGFR1OP2, SSB, MRPL12, CLEC4D, STK38L, BDH2, HSPB2, FUT4, NOP58, CYP2J2, EIF3C, CELSR3, PIAS1, ABCA5, TAX1BP3, GRPEL2, SHB, IFI6, MCOLN2, RPL32, SNRNP25, IARS1, VAMP5, PHKG2, STRIP2,
PSD3, CCDC88A, KBTBD11, ATP6AP2, TINF2, SLC25A13, UGT2B28, STXBP1, PTS, ACYP1, SLC2A8, MTF2, SP110, PEA15, LRP2, ENTPD5, H3-4, VKORC1, ADH7, WSB1, CNN1, KMT2A, BGN, UPP1, FGF21,
SELENOF, PWP1, F2RL2, SS18L2, PLA2G10, UGGT1, THUMPD1, PRRT1, NGRN, GNRH1, PDK2, IVL, LAMC2, ACSL4, EAF2, SLK, RAB27B, LRP5, NUP153, F12, POLD4, CAV3, RAB8B, RALA, DDAH2,
CTPS1, YY1, ANKRD10, HIBADH, SIRT2, ATXN1, KRT23, MAPRE1, GJA4, COX7B, HEBP2, ST3GAL6, ITGAE, SMPD2, SIPA1L2, MPC2, PLCD4, CBLL1, NTN4, GAR1, S100A14, CLK3, TRIM27, GALNT15, NUMB,
RNF34, FAM110B, RNF6, GFPT2, PCBD1, SOX13, RAB12, LYSMD2, RPL18, FKBP3, MCFD2, NDRG2, USP18, ROCK2, IHH, AHSG, OXTR, SULT1B1, SORBS2, ACTN4, SCN1B, EGR4, PGM3, TPR, CENPU,
VAMP8, TEF, PDLIM2, MYH11, PSME4, NGEF, CYP39A1, LPIN2, PLA2G2D, CRCP, MS4A1, COQ4, SNAPC5, MIR183, EDF1, ZNF671, ECM2, HGS, MEF2B, DDX41, PPIF, RACK1, FUS, AK1, ESPL1,
GREB1, PIK3CA, GNS, CBX1, HNRNPC, KLF3, METRN, RSL1D1, SLC25A23, HJV, NAGK, SLC30A5, PEX13, SMARCD2, ATP6V0E2, GOSR1, AP2M1, BICD1, NAA38, SEMA3A, LAMTOR2, POLG2, UFD1, HPGDS, AADAT,
ITSN1, SMAD6, TYRO3, PRKAR1A, DNAJA4, UBE2H, H1-10, ADAMTS5, OAS1, RNPEP, RRBP1, BST2, PHIP, FKBP11, AKR7A2, KIFC1, PDE4DIP, CCN5, RAD51AP1, CSTB, MIR22HG, RASL11B, RAD54L, AGXT2, ACADSB,
RPL4, PRKD1, NAV2, ANXA7, NPEPPS, SP4, MID1IP1, DDOST, MARCKSL1, CYLD, SLC25A3, DYRK1A, SRSF6, CCR6, STXBP6, PLCB3, TIMM13, TOPBP1, DDX3X, RPS9, PSPH, PPA2, GFM1, PXMP4, TAF9,
RUFY3, NCAPH, AGPAT4, UCHL5, TCF19, SLC35B1, RBM3, PJA2, SBNO1, NKX2-5, SLC25A19, CREB3L3, GPHN, PRPSAP1, ATRX, CGB3, GOLGA8A, DENND2C, RABAC1, DUOX1, PGS1, DENND4A, ZHX3, FBXL3, PRPF6,
CD8B, NAGLU, PIEZO1, DHX30, CYP4A22, GPR107, AQR, LARS1, TRIM35, CDK5RAP3, TANC2, FKBPL, TNS1, ASF1B, JPT1, PSMB7, SLC25A37, SERPINI1, RPA1, GLB1, CAVIN2, NOP56, CLCA1, C1R, RABGAP1L,
RDH11, UBE2N, PRKAB1, RIDA, FGL1, NPPC, CDH3, KDM3A, SACS, F11R, ZBTB35, GP1BB, SCAMP5, FLRT3, TLE5, SMARCC1, FCHSD2, INPP4B, TMBIM1, PTRH1, PRKCSH, HSPB3, RGN, BMP2K, SCN3B,
PPFIBP2, FAF1, MUM1, GNAL, TOMM70, ARSB, CCT8, FABP6, GFOD1, EPC1, SEC23B, MOCS1, ASF1A, HPCAL4, SMN1, IL12RB2, PTPRA, FAABTP, RPS27A, SPATA20, RPN1, TAPBP, SEMA4A, FKBP1A, HSD17B3,
P2RX7, PIK3CD, ADCY5, CDH17, EFHD1, LTA4H, CXCR3, TSKU, DMAC2L, SCGB1A1, FZD4, IL10RB, PLP2, TJP2, NCOR1, AZGP1, GFRA2, ARHGEF7, CDH5, PTPRO, IQGAP1, IGBP1, RMDN2, KRTCAP2, TMEM204,
PPDPF, KCNJ10, NELFA, DEF6, TERF1, GPAA1, CD19, ST8SIA3, TNFRSF18, ARMC10, CHCHD2, SLC75A1, AMDHD2, ZC2HC1A, PYROXD2, SYT13, USP4, COL5A2, GATA2, HLA-DQB1, ABI1, CHCHD6, HIF3A, NDC1, MT1L,
UQCR11, UBR2, EPSTI1, PPP5C, PABPN1, RBM33, LGALS4, CD2BP2, CA4, HSD3B7, HOMER2, SEPTIN4, AGTRAP, PPP2R5E, PPP2R5C, SEM1, FMOD, ITGAL, EVI2A, INMT, HCK, SLC11A1, ADCY7, RECK, RORC,
RBM39, DPYSL4, TTN, MEOX2, BCHE, CRABP2, GRM5, UBE2I, NUCB2, UBE2T, PPARGC1B, FBXO11, TNNT1, HLA-A, MPC1, HOXA5, HERC1, IL3RA, RNF128, EMP2, PKD2, TOB2, SKAP2, EXOSC4, PIK3R2,
FAM171B, FARS2, NUMA1, RASIP1, ATP2A3, CLCN5, LGALS9, JCHAIN, RAB2A, PERP, EIF4G3, PNISR, CDKN2D, PDLIM4, DEDD, IMPA2, BMF, FMNL2, FNBP1, STK17B, HAAO, RBBP8, EPM2AIP1, RPS12, CLDN2,
KCNAB1, CCNT1, MARS1, GDF3, MT-ND1, TBC1D8, TSPAN4, PDS5B, HTRA3, AHCYL1, SAP30, NIFK, TRMT10A, WRN, CLCN4, GCC1, SNX1, CDC16, MCF2, APC, GRIN2C, AVPR1A, SEC61A1, GARS1, CXCR1,
IFI44, ASL, GYS2, CA12, FIGNL1, POLA2, MVK, CAPRIN1, HSPA6, TMTC2, CLYBL, STK10, PLCG2, POLE3, PIP4K2A, DDX1, ARL6IP1, TENM3, TIMM8B, SLC44A1, RUVBL1, LZTFL1, ATP1B2, WNT3A, FOXA3,
RPS14, ARL5B, DAO, GRHPR, SASH1, DLEU2, USP3, PAPSS2, IL3, HTRA1, RPAIN, B4GALNT1, KIFC2, PPP1R14C, SLC13A4, KCNK3, CCDC50, PAQR8, AGPAT5, FAM114A1, GTF2A2, MAP4K5, ELMOD3, MYL3, RASSF7,
ABHD14A, SCAPER, MARCHF3, GOLGA3, IL15RA, MRPL2, HPS1, PECR, TNFRSF25, GNA13, GPRC5A, CYGB, NET1, MPG, SMC1A, MEF2A, RDX, PRKCG, SERBP1, ST3GAL5, PAH, PYY, RASA3, WIF1, NMI,
MAPK4, CCAR1, ZFPM1, PRP4K, GMDS, SCN3A, PAIP1, IDH3B, JDP2, CRIM1, SCG2, BNIP2, TIMM23, SRI, PALM2AKAP2, OAS2, RAB11A, SEC63, CALU, FSHR, AQP7, CACNA2D1, FZD7, EIF3B, POLG,
GK, NNT, RBBP6, VEGFD, THBS2, MIR210, SCRN2, ZNF622, MECOM, SIPA1L3, MGST2, SNRPB2, EIF3K, AAMP, NUP107, TCAP, VAV1, RABGEF1, DOCK7, WDR5, PLSCR2, MYF5, RNF19A, CLP1, PHYHD1,
LDLRAD4, MMACHC, SMARCB1, SETD4, UGGT2, SPEN, THRAP3, HOMER3, NXPH3, CUTC, PKDCC, STK40, VPS41, HEMK1, FKBP2, PI4KA, BTBD2, TNFRSF9, GCNT3, SSX2IP, FLRT2, GTF2H1, CHCHD10, TMED9, KLF7,
ABHD3, PPFIBP1, FGF12, SDHC, BPTF, FLT4, RNF4, BACH2, SHISA2, CD163, DMGDH, COQ10B, RNF13, GPATCH4, ZMYND8, CYP4F2, DUSP3, HAO1, CHPT1, NAB2, NEDD4, NRP2, ALDH5A1, RFC5, CSAD,
IL10RA, SGMS1, DAP, PTPN13, MSMB, PSMD11, PNLIP, INPP1, LRP4, AQP8, CPM, PELO, MAN2B1, JMJD1C, ACAD9, TAX1BP1, HMGN1, GPI, FILIP1L, RBM14, TBX21, E2F5, COX7A1, PTPRJ, LTBP4,
MC1R, BCKDHA, DAD1, SH3BP5, KIF5B, ZC3HAV1, ABCG8, HMGA1, CSHL1, CDH16, GTF2F1, TMX4, LONP2, MIR200C, TXNDC16, SPP2, NDUFA9, TRAM2, FBXO3, TRAFD1, PEX14, WTAP, NRAP, GAK, MRPL45,
STAM2, E2F4, S1PR5, TRMT6, STK24, STYX, ATG3, SUMO3, PNLIPRP1, ST6GALNAC5, MRPS17, CASTOR1, ABCB5, NUDT12, LILRB1, MFF, HMGXB4, GPR83, NT5DC2, KRT7, FSTL1, CHAF1A, MRE11, TAGLN2, RPS27L,
KRT10, SLC31A2, ARPP19, RPL8, PMM1, CHN2, BAG2, PUS1, COMTD1, PLA2G1B, STAG2, ANK1, TFR2, MCCC2, LRBA, RHOBTB3, DPYSL2, EIF4G1, ASPA, H2AC6, METAP2, AVL9, PPP1R3C, TPRN, MARK3,
COPS4, MRPL16, CHKB, HNRNPM, ERO1B, PNMT, ATP6V0B, NDUFAF1, DDX50, FOXG1, RBP2, DCLRE1C, CDC73, CCT4, ZBTB44, MIR146A, TXNDC5, BPGM, CEP68, SEPTIN6, CD2, RCOR1, AP1B1, NAV1, TRIM38,
PAN2, ST6GALNAC4, SLC5A5, ADAM10, CPN1, LIMCH1, ATIC, SLIT3, PRPS1, TUBG1, SLC39A6, KCNJ3, MT-ATP6, PCLAF, NCALD, RIT1, SRF, KLF11, SNRK, UGT2A1, PICALM, USP1, PXN, CEP55, GBE1,
RPL13, ZBTB20, ITGB3, ACSF3, HHAT, PKNOX1, ZBTB18, CTNNBL1, PCSK5, ERCC5, FLNA, AXIN2, ANG, ENPP1, TPT1, TTC23, RPL18A, LAMB2, ABI2, EPHA1, UPF2, RASGRP2, NMT2, MCM8, NANS,
DEK, TIGAR, RAB8A, CIB2, NEUROD1, XPO1, CD34, RCN1, NDUFB9, MYL4, KDM5A, ASGR1, GTPBP2, DNAJB11, ASCC3, SARS1, ARHGEF12, TTL, NANOS1, SLC16A11, KALRN, BNIP1, SEPTIN7, RBM15, MCF2L,
KLF12, PDZK1IP1, PHKA2, RNMT, CDC42BPA, L3MBTL3, PPP2R2D, LYPLAL1, TPP2, COMMD3, SLC2A9, MYH3, YPEL3, GBP3, HTR2B, MYLIP, SLC34A2, ANXA6, GABBR2, SOX2, LAMA5, BRAF, PLAC8, DRD5, CSTA,
BRD2, ARHGAP29, GABRD, STARD4, TRAF3, ZAP70, TACC1, GPLD1, DDR2, EDEM1, SPINK1, IKBKE, AACS, GOLGA4, CRYM, BBX, DECR2, CHKA, OLFML3, ADCYAP1, GCSH, GINS2, STX1B, MPHOSPH6, ADCY8,
CKMT2, SDCCAG8, DMRT1, MXRA7, EBPL, PDZRN3, PHF1, NPTN, NODAL, CNKSR3, IRAG2, RHEBL1, SPTBN1, CHN1, ARIH2, HSF2, ZKSCAN1, SLC66A2, APPBP2, RRP1B, COQ7, COPG1, LILRB4, NOXO1, FOLR1,
CDK5RAP2, ABTB3, TNFSF13B, MBD3, PEX12, DEPDC7, PES1, FMO4, TNNC2, EIF4H, GBP4, ADNP2, CTNNBIP1, APOL3, UTP25, POLR1F, MIS12, XPO6, MED4, OSBPL11, TXNDC11, FBXW2, MRPL53, MYBPC1, CUL7,
MIR375, COXFA4L3, SPIB, TRAPPC4, RNF126, NEUROG1, KLHL26, MED11, GOLGA8B, IFI27L2, UGT1A3, RPS20, DBT, FXYD3, UTRN, ITGB3BP, ARHGEF3, ATP6V1B2, MAG, MYO6, C2, ARPC2, HIVEP2, RBMS1, THBS4,
CXCL13, MAP3K14, SOX17, CPEB1, FCER1A, HLA-DMB, CSNK1G1, TSPAN13, AMMECR1, P2RX5, RPS26, NUS1, WDR45, FIS1, AP3M1, HLA-E, ASAH2, SH3YL1, AMPD2, EXOC6, GDE1, CPSF6, VAMP4, ASB13, ADAMTS2,
FPR1, SLC25A11, CUL5, CD79B, ARID4B, TRIP12, DDX3Y, SRP72, DOK4, SDCBP2, NFATC1, NTRK1, N4BP2L1, WDHD1, PTPN3, SLC51B, PPP1R3B, PPRC1, PLXNA2, TRPV2, CCT7, IMPA1, ARHGAP18, HJURP, DPP7,
ABCC10, TRAPPC6B, PDXK, ATF6B, KBTBD2, KDM2A, MRPL11, CUZD1, KCNT2, MUC16, COQ5, IRGM, ARPC5L, RAB22A, AAMDC, ZFAND2B, EDA2R, ALG9, FAM53C, TSN, CORIN, PPP4R4, RSPH1, CHD3, NOL7,
AOPEP, ADCK5, FGD5, CPNE5, ULBP2, EEF2K, GDF1, SPATA2L, PRELID3B, MTFP1, ILF3, CD28, UBE2D2, JMJD6, EXOSC2, TFDP2, SPTLC2, RIGI, GALE, DDX21, CRYL1, SLC15A2, SON, FAM107B, SUCLG2,
SFTPA1, ART4, PHACTR2, FKBP14, WNT10A, FANCL, EPHA7, MRPL17, SNCB, OS9, NGB, SLC30A10, WWC1, NKTR, ARPP21, TOR1A, COXFA4, NDUFA1, MID1, GYPA, PPP4R3B, USF2, SEPTIN2, FNBP4, NPHP4,
AMHR2, C1QTNF4, ST3GAL2, EMILIN2, CAPN6, RNF144B, PCSK9, GABBR1, LUM, DRD3, NFYB, DACT1, APOH, ECM1, KCNJ11, PFKFB1, SMO, MTHFD1L, GABRA4, NUDT7, LIMA1, CLIP1, GAS7, SMARCA2, MSX2,
TLR7, ELOVL3, LY9, GATD3, CACFD1, HMG20B, RNF130, IDUA, DOP1A, POLA1, CSRP1, BTN3A1, KIFC3, CRADD, MRPL49, IMPACT, MPZL2, CCNO, FBLIM1, GTPBP4, SLC30A7, PDE7B, ERMP1, SNRPA1, TNK2,
PRODH2, PLIN4, SARAF, LDHD, PPP1R15B, RALGPS2, TMEM98, ARF3, OXR1, PCBP1, PLEKHA2, ERGIC1, RABIF, KDM7A, EXTL1, RAB40C, FCF1, LY75, KPNA6, MYL12B, BCAS2, KCNK10, IL18BP, LYPD6, ETV3,
NAALAD2, COQ9, NUDT18, FMN1, ATG10, ECEL1, HAVCR2, ELL, JOSD1, ATP13A1, POMP, TUBA3C, MAPKAP1, C2CD5, MMD2, ZBTB22, LSM10, HS2ST1, SF3B5, TSTD1, PRPSAP2, NCOA3, RIF1, PDP1, ATP2A1,
PLAGL1, CYFIP2, TMEM37, CRELD2, EIF2S2, MANF, NISCH, RPS15, PNPLA3, ELOVL2, SULT1E1, PRSS23, VPS13A, PDSS1, ACTN2, THYN1, CYP2C18, DAPK2, PRPF8, KANK1, FZD8, PARG, REEP3, STAG1, WAS,
SGCB, MYL6, CPLX1, CEP57, SLC43A1, LARP6, RUVBL2, SLC30A2, SLC15A4, FASTKD4, AFAP1, TMF1, TMEM176A, HEATR1, METRNL, SCARA5, PEX2, MAX, MYH14, BST1, TMEM43, RPL27, PIP5K1B, YPEL1, NBL1,
PLOD3, ADAM8, GAB1, ATP5IF1, SVIL, KNSTRN, OLFM1, ABCF1, NME4, SERTAD1, SPARCL1, GPER1, IFT81, PHF20, DIS3, FBH1, AEBP2, ARL2BP, MOGS, CLPP, SKP1, PTPN9, MYOZ2, MAST4, SGCG,
ABCA2, ACY3, CNOT6L, HMGN5, GMFG, GPR137C, MIR146B, SRP19, SLC26A5, MIR26B, IFI27L1, CLEC3B, LRRCC1, CMAS, PIM2, CCHCR1, GPX5, MRTFA, ELAC2, FANCG, LIN7A, LAMP3, SGO1, CARTPT, MFAP4,
PRKCH, RANBP1, SLC17A5, SAMD4A, KCNA3, CAPZA1, LIMK2, MYL7, GABRA6, TNFSF14, RFK, XRCC2, GPC4, DAAM1, HLA-DQA1, NFATC2, CHSY1, NIT1, AUTS2, IPO4, SNTG2, PEG3, IRAK3, KHDRBS1, MYCBP,
P2RY6, GASK1B, TBL1X, PTP4A3, SYT12, TSPAN5, ZMAT3, TNP2, MC5R, SHTN1, FUT3, SLC22A16, LSM8, GPN3, SFR1, RASGRP1, ALDH18A1, IFIH1, MAPK13, PON3, RPL10, GLI2, RPS3, RPS2, BAZ1A,
PBLD, PPAN, PRTN3, KLC1, IGSF1, HNRNPF, HCRT, PSMD7, SAMHD1, CLK4, PIN1, INTS6, BORA, ETV6, CTPS2, SLC44A4, COQ3, BMAL2, SLC16A2, DSG2, MATK, NME3, ATP8A1, ICA1, SMARCA5,
MORF4L2, CDS1, FH, TMOD1, PWP2, TCERG1, C8G, RSF1, ZNF593, MIR15A, TMEM135, PTRH2, CNKSR2, KLHL9, BRD1, TBPL1, GNG3, TMEM150A, SEC22B, VAPA, AGRP, CCDC28B, CDC42SE2, UBR1, ZNF395,
P3H2, HOXB2, EMC9, MYO9A, SENP7, SPPL2A, ATG4B, CDK10, MTA3, TUB, MYOM2, FLII, SIRT4, OSBPL7, PDIA2, ZBTB2, TMEM147, SRSF4, RNF152, RTCA, PLCXD1, RNASEH1, SNX25, ING4, ACP6,
FAU, WBP1L, SMC5, NSMCE4A, CNNM2, COL11A1, TSSK2, ACSS2, LRAT, RAP1A, RAB14, ZEB2, EOMES, DNPH1, RAB27A, IFI35, SEL1L, PCYT2, HSPB7, PDGFRL, EPN2, DNAJB5, CLN8, CREB5, CD3G,
ALDH8A1, PRPS2, RBPJ, PARP2, MUTYH, DNAJC2, SNRPB, DDX46, SERTAD2, TNFRSF14, CIDEB, SSBP1, FAIM, SPRY1, STK11, DLG1, GPT2, CRIP1, CORO1A, CLDN5, VPS13C, TMEM165, EPB41L2, CDC42EP4, GPC6,
CHPF, FXR2, MAPKAPK5, MRPL15, HOOK1, VPS29, ICAM3, CERS4, AP2A2, RREB1, CD177, BCAS1, SLFN5, RNASEL, TMC4, MPI, AGFG2, HBZ, SLC35B2, DNTTIP2, NEU2, SLC30A6, PKP3, NSMAF, CLTRN,
AKAP7, ACOT8, LCMT2, FIG4, CHRD, NPNT, RABEP1, BRMS1, NOC3L, NDUFB10, TMLHE, CLDN14, IGLL1, PHLPP1, DCAF4, TTLL10, POLDIP3, CTDNEP1, CEP20, TMEM243, RTCB, MRPL32, TRMT11, HSD17B6, ELL2,
H2BC21, CACNA1G, CDC37, FERMT2, PIDD1, CHRNA1, DAB1, MRAP, ITM2B, DPT, SRRM2, UBFD1, NEK4, INPP5A, ETF1, GMPPB, NPTX1, PLXNB2, TNFSF13, EHD4, FRMD6, PTPRR, RBBP7, DEDD2, SEMA3B,
GPM6B, VASN, RLIM, PARVA, ALDH1L1, FGF10, PGM1, PPP2R1A, IDE, MYH9, SGSM3, SPATA18, RASA2, ISLR, HSPA14, YTHDF2, SLC25A51, TRIM26, IFI16, ZNF217, IGSF11, ADAM22, ZFP37, VIPR2, RHOG,
PRPF18, MAP3K2, STRN, DERL2, EIF1AY, RAB3IP, HAUS4, SIRT5, NAGA, TUBB1, EPC2, USF1, BLZF1, RCBTB1, DPAGT1, RHOF, PNPT1, QARS, ELF2, SNRPE, CIAPIN1, PRSS16, FGGY, DYM, AMY2A,
LTV1, PELI2, USP47, HPS3, WDR47, PTPN12, MEIS2, RGS9, CTSZ, MSRA, RAB5A, TMED5, POLR3K, UBE3A, PSMD6, LRPAP1, GALNT10, JAM2, TLN2, ITIH1, NPTX2, MAGED2, SERPINF2, FCGRT, TPBG,
SERPINA10, RPL41, RBM12, DNM2, FOXC1, HSD17B1, AZIN1, SCT, IL1RAP, SMARCA4, EXO1, OBSCN, CCL21, SLFN12L, ABCF3, COPS6, CALHM2, TMEM267, FAM117B, UPF3A, NFU1, SLC28A3, RCCD1, NSMCE2, VBP1,
USP15, HTR1D, BAIAP2, PIK3C2A, FXYD1, FNBP1L, GNAT1, IFI44L, ZDHHC2, WNT11, SEC62, AMACR, GRPEL1, RYR1, MTSS1, CXCR2, SLCO1B1, MST1R, OGFR, SYT7, CRYZL1, EAF1, RDM1, ARCN1, UPF1,
NEDD1, RARS1, TP53BP2, H3-3A, RND2, TMCC3, UQCRQ, GET1, G6PC3, DSPP, MS4A6A, ANKRD46, ABCA7, ACOT12, DDX20, MCOLN1, MIR20B, ARHGEF18, NUDT9, FYRD1, TMT1B, SYBU, TRIM36, LIPH, COX6B2,
SEMA3E, PRR13, TOM1, RBM47, MYOCD, TSPAN3, RAB38, DOK2, MYH1, GPX8, SNHG32, RTRAF, PUF60, KRT33A, PRRG1, SIRPA, H2AZ1, PRDX4, RBM25, BAIAP2L1, ARL4A, MAN2A1, MPZL1, IER5L, LPXN,
TRPM4, PTPN2, LPP, SPINT2, RAPH1, MSI2, TNFRSF8, CDC45, PCYOX1, AKAP13, JAG2, FGD4, CARD10, GPM6A, SF3B1, CLEC10A, CAVIN1, DST, CASR, EGLN1, MED1, EIF4A1, C9, LILRB3, PPP1R13B,
RAPGEF5, PGPEP1, MOK, COL27A1, EED, LIN7C, B9D1, MRPS18A, UBL3, APBA3, FBXL5, PRKG2, RBKS, MFNG, EIF3I, RALB, RAB28, DKK2, OSBPL10, POLE4, LHX1, EXOC4, TTPAL, FAM110C, ATP8B2,
ATPAF1, MARCHF2, MYBPC3, RUNDC3B, RAB1A, MYL11, SMPDL3B, UTP20, CDC37L1, MSRB2, NHSL1, MNAT1, MIS18BP1, PCSK1N, UBE2E2, GPSM1, SPRR2A, CAPN7, GRAMD2B, IP6K2, PRPH, PREP, WDR1, CKAP4, MGAT2,
CPOX, TCF12, CENPM, SPAG9, MYO1E, RASSF4, CHD2, WNK1, UPB1, HES5, HGD, CPNE8, GNAI3, SELENOM, GLRB, UPRT, SLC17A9, CAMLG, H4C6, RSPRY1, ALPK3, ACBD7, POU3F3, FBXL16, HMG20A,
CBY1, DIMT1, RPUSD2, ZBTB48, OCEL1, LHCGR, DNAJC4, UBXN4, VPS72, RING1, PACSIN1, TOX2, ZNF608, GRAMD4, RFC4, EDN3, SMC4, FOXA1, EIF2AK2, AMBP, PRKAR2A, ITGA2B, RPL37A, PPP1R14A, FXYD2,
PRDM1, TSHZ1, LGR4, ADRM1, RPS15A, ST14, PRKCQ, GMPS, YPEL5, GNAQ, PHEX, TIA1, PPP3CC, EPB41L3, KIDINS220, ASTN2, RAPGEF6, CHIC2, MTPN, VARS2, CLEC4E, SLC6A11, DGCR8, GATAD2A, ZC3H13,
BRD4, SEH1L, SPG7, PITPNB, PSPC1, CSPP1, TNFRSF10D, ATP6V0D1, GTF2A1, CLN3, EPHB4, SH3GL2, CHDH, MMP23B, HLA-DRB5, NMNAT1, RPL39, CEPT1, LMO2, AFM, SOX6, CLNS1A, SPSB2, COL10A1, HIVEP3,
SYT11, GPR35, PRRC2A, NAPEPLD, GNMT, BLOC1S6, HCFC1R1, CREB3L2, KLHL5, MYCL, AHSA2P, GATM, PLS1, HACD3, RXRB, GMPPA, CAND1, CORO1B, OSBPL8, PID1, EIF2B3, ESRRA, SLC4A7, ITGB8, ANTXR1,
SNCG, AVPI1, SULT1C2, POLE, CD3D, CSNK2B, HMGN3, ZWILCH, INA, OGN, SEMA5A, TM4SF4, CAMP, NEXN, AKAP1, ARF6, PAK3, C6, MCM3AP-AS1, UNC5A, DNTT, ENTPD7, GOLM2, BIN3, TMPRSS15,
EN2, DZIP1, MIR206, CYB561D2, ASB7, TRMT44, PPP6C, CPVL, DGCR6, EIF3L, KCNK15, CLASP1, PPP4R2, EMC8, SSH1, MRPL22, EFL1, BUD23, ZDHHC16, TRIT1, LENG8, ADK, USP2, SH3GL3, PAEP,
ABCA8, SLC18A1, SUGCT, SLC17A2, ZCCHC24, KCNA4, RIN3, SLC35F2, TPD52L2, KRIT1, UBA1, TMEM33, PLCL2, KLK2, LIN7B, APBB1IP, PREB, HDAC7, GNG8, ACAD11, DDX10, CEP170, TRPM6, CD84, CLPTM1L,
ARHGEF26, CDK19, UVRAG, RBM4, DET1, RIPOR2, SART1, CHRNG, CD5, WDR36, SMARCA1, ORC6, ARHGAP10, OSTC, NAT8B, SCN4B, CCNI2, FAM3A, FHL5, EEFSEC, GPC3, CBX3, DLL1, RABGGTB, HHIP,
NTSR1, CSTF3, KIF1A, FNDC3B, LATS2, MOGAT1, MPEG1, NDRG4, RPL15, NUP58, ITPR2, SRD5A2, SFRP1, KCNN4, CD53, CPQ, NDUFA7, ADHFE1, ESM1, TLR1, CCR4, SORBS3, PGLS, ADSL, NDE1,
SLC17A8, TRAK1, TEAD4, CDCA2, CR1L, NEDD8, CSRNP2, ST6GAL1, SLC6A14, GLRX2, TNXB, ULK2, TCEA2, RFX5, ASAP1, PEG10, TRRAP, TAF1, BAG5, ARHGEF6, PIK3C2G, UCHL3, POPDC3, GALNT2, ELL3,
FEM1C, DGKZ, TENM2, GRP, AGFG1, PDZK1, ZNF354A, UBE2V2, EIF5B, CYP2U1, NME6, CCDC68, QKI, PLIN5, SLC6A1, GRHL1, INHBC, TUBE1, CDX2, CLDN3, POLR2F, HACD1, C1QTNF5, TLCD4, RGS20,
NUCB1, HSBP1, ABCB10, DYSF, TAF15, TGIF2, SELENOK, MIR193A, SCML1, NPAS1, MIR132, GIMAP5, CYB561D1, ULBP1, GSDMD, LPCAT4, MIR638, PCNX1, HDDC2, TSPAN14, ZNF655, CHCHD7, VTI1A, FAM50A, MIR10A,
TTLL11, MRPS23, ATL3, EIF3J, POLL, DHRS1, MPP3, SLC35B4, MIR20A, SPNS2, IRS4, HAUS3, VPS8, NCBP2, LIN37, YLPM1, PJA1, DHX57, MTRF1L, CPNE4, ELAVL3, JAZF1, C1QTNF1, STARD7, CCDC47,
RNF183, MYL10, CEP83, FBXO5, AKAP9, EMB, PLEKHF1, TSLP, CACNA1D, LMAN1, SLC26A2, AJUBA, LTC4S, CDC7, SUMO1, NSF, NACC2, BEX1, DCX, INSM1, ZC3H12A, HCLS1, APBB1, OAZ1, ITM2A,
PTGES3, OTUD7B, PSMD2, VIL1, CDON, PURB, PIAS2, OSER1, HNRNPH3, SLC25A24, CD3E, EYA4, EBI3, PRKX, CCDC86, NDUFB3, RXRG, SURF1, TCEAL8, SPR, B3GNT5, ERP44, ECHDC3, UBE2A, ALPK2,
RAB3A, FOLR2, RAP2A, DAPP1, NOD1, RCBTB2, PPP1R9A, PRICKLE2, DNER, ROBO4, RNF213, DNAJC7, RPS18, BBS9, ING3, ZMPSTE24, ABHD11, HCFC1, SMC6, BCL11B, SND1, SMPD3, NCOA4, PDGFC, UBE2D3,
LSR, ETV4, SPRY4, PTPRG, RECQL4, RPS8, PTPRC, GNRH2, LRRC26, LRRC28, GPATCH2, VPS28, SUPV3L1, LSAMP, BCL2L15, SCRIB, MAML2, GARNL3, FCHO2, CSNK1G2, BPIFA1, KCNH5, INPP5F, RAB7A, PSTPIP2,
HOXB5, PRSS22, MCMBP, SLC10A6, CIZ1, CCDC138, PHF5A, HLA-DPA1, CORO7, TCAIM, TRPV5, H2BC3, PAX5, ELMO3, RAB17, TNNI1, RFXAP, SRSF9, SZRD1, SLC25A17, ARHGAP4, UBLCP1, OSGEP, CYFIP1, MSL1,
DHX35, FAM131A, ORC5, TRIM39, SIT1, TLDC2, RABL2A, MIR378A, ZNF7, PTPN14, UBA2, AVIL, FBXL20, TCEAL9, NRIP3, PNPO, SKI, NIF3L1, SLC29A2, TMED3, MTFR1, GPR19, PSMD3, ARHGAP24, PDCL3,
ME2, GABRE, SLC27A4, CELSR1, NCKAP1, TPH1, EVI5, MTAP, SH3BGRL3, IFT25, SLMAP, NUP54, UGT2A3, CERT1, RPL19, PHLDB2, GLP1R, TBCE, SKIL, DDX5, SNX10, SLC22A9, CGREF1, EBP, HTR4,
SLC5A6, MRPS6, AFF4, SCPEP1, SEMA3C, NCAPD2, GCNT1, MTARC2, FKBP10, SULT1D1P, ABLIM3, GDI2, BCO1, ULK1, KPNA1, PCF11, IPO5, CDC42SE1, INPP5D, TTF2, MMP19, TINAGL1, ATP9A, TLE3, RAB11B,
ZIC1, BAZ2B, CARMIL1, TEP1, LAT, ITPK1, MSRB1, MPP7, ASGR2, LPGAT1, JADE1, S100G, FMO3, POU1F1, SMN2, CLEC6A, APOBEC3C, ALG3, ANAPC7, CEP128, FERMT3, ARFRP1, TEX10, KIF16B, MIR29A,
TMEM205, DHX16, UBE3C, SECISBP2L, TSPAN31, UTP11, NAP1L4, HLA-DMA, EIF3H, SLIT1, XYLB, SCAP, TMC6, STOML2, TRIM47, FBXO6, MSC, DDN, MAP7D1, TMEM144, CMKLR2, CYP26C1, LRFN3, TMEM11, MEX3C,
MRPL34, GTF2E2, POP5, RHNO1, MRPS33, CD72, FKBP9, YIPF3, RAB11FIP2, RARRES1, RHEB, PNOC, TNS3, RPS7, NAT2, ABL2, PIK3C3, CPEB3, ARL3, C8A, GLG1, BRWD1, WDR46, SMYD3, BAG4,
EPX, TK2, ZFR, RCN3, RNASE1, UPP2, CDR2, UBA7, H2BC12, NR2C1, PEX19, EHD2, SLC5A2, YES1, ZCCHC2, PRKAG2, ARL5A, DVL1, ABR, GTF2B, STX11, OTUD1, FZR1, LGMN, FUT8,
NR2F6, BMP1, OPRL1, DNM1L, MTHFD1, GPSM2, PABPC3, NT5C1B, BPIFB1, NPB, ENGASE, AIFM2, ZNF573, CLDN16, CCDC150, TMSB15B, CPLANE2, WDR55, PDILT, LRRC20, KRR1, ABCB7, UGT8, MIR10B, CHMP2A,
MSTN, AP2S1, TMEM164, CNR2, POGK, CALR3, ANKMY2, SIAH1, SNAPC3, UBE2G2, APOC4, SPATA6, KLHL8, GAL3ST1, TTYH2, ARFGEF3, FAM120B, TBC1D2B, SUN2, ARHGEF9, FAM53B, USP39, DAZAP1, ZC3H3, TCF15,
NUDT21, SLC25A28, GLB1L, DGKH, ATOH8, NMNAT3, PFDN4, RAB26, SLC39A3, NUDT6, MARCHF6, ATXN2, AKR1C4, CTR9, DNM3, KHDRBS3, SERGEF, UBAP2, ANXA10, CCDC91, CNOT2, ARHGAP15, IK, OTUD5, TWIST1,
ABCC8, FBL, RPL12, IFT88, PCSK2, CITED4, SLC25A36, SLC38A3, CPA1, SEC14L2, KRT16, MCTP1, ABHD6, SAR1A, NIPSNAP1, UAP1, TSC1, BANF1, GHRH, GALT, DGKA, CENPH, NPDC1, SP5, NRXN1,
DNASE1, DOCK4, CHTF18, BTD, TMEM176B, DDIT4L, WDR87, IRF5, SCN4A, IL9, CCNT2, PSMC3IP, PABPC4, OPLAH, PGLYRP1, WIPF1, FRK, PACSIN2, NEBL, GTF2IRD1, SUOX, PHF11, PRKACG, ZNRF4, ZNF771,
IFI27, TTPA, SRSF5, GZMB, SLCO4A1, KDM1A, BEX2, SCHIP1, PPP1R14B, ERCC3, SLC32A1, ACVR1, RNF19B, SMARCE1, PDCD2, DLG5, MT1B, NBR1, TLCD1, GRIK5, GPRC5C, PXDN, KIF14, ST8SIA2, FGF5,
ITIH5, CIT, WSB2, CRY2, LMO4, NECTIN2, SMOC1, FAR1, SUB1, SRPK1, MACROH2A2, NMBR, SSBP4, MIR15B, MIR29C, NIT2, HOXD3, LEPROT, EFCAB7, ZNHIT6, ACD, ZNF473, DHRS7B, PICK1, SH2D3C,
PLXND1, UBAP2L, APOL1, EIF3M, EIF3E, SLC35E3, KLHL25, LOXL4, AP3S2, AFF1, TASOR, ISCU, NAA10, SNX3, LUC7L2, MYBPC2, G3BP2, CDC123, FBXL7, MRPL41, MEGF6, PIGM, REG3A, STAM, CRLF3,
POLR2L, CCDC93, SEMA3F, OVOL1, YTHDF3, STAC3, USP48, CWC27, FKBP7, PACRG, PDX1, BRWD3, SMYD5, OSTF1, CBR4, GPRASP1, NUDT16L1, OSBPL5, HCCS, MBNL2, PIGK, LCMT1, COG6, VGLL4
